Organism: Homo sapiens
Source: miEAA, miRWalk GO mature

microRNAs (57):
- hsa-miR-376a-3p
- hsa-miR-375-3p
- hsa-miR-29c-3p
- hsa-miR-320c
- hsa-miR-324-5p
- hsa-miR-15a-5p
- hsa-miR-185-5p
- hsa-miR-124-3p
- hsa-miR-181d-5p
- hsa-miR-197-3p
- hsa-miR-766-3p
- hsa-miR-331-3p
- hsa-miR-155-5p
- hsa-miR-100-5p
- hsa-miR-326
- hsa-miR-23a-3p
- hsa-miR-181a-5p
- hsa-miR-361-5p
- hsa-miR-484
- hsa-let-7e-5p
- hsa-miR-378a-3p
- hsa-miR-125a-5p
- hsa-miR-10b-5p
- hsa-miR-30a-5p
- hsa-miR-18a-3p
- hsa-miR-16-5p
- hsa-let-7b-5p
- hsa-miR-328-3p
- hsa-miR-22-3p
- hsa-miR-26b-5p
- hsa-miR-193b-3p
- hsa-miR-33a-5p
- hsa-miR-23b-3p
- hsa-miR-1260b
- hsa-miR-25-3p
- hsa-miR-98-5p
- hsa-miR-130b-5p
- hsa-miR-181b-5p
- hsa-miR-877-3p
- hsa-miR-92a-3p
- hsa-miR-335-5p
- hsa-miR-191-5p
- hsa-miR-376a-5p
- hsa-miR-20a-5p
- hsa-miR-320a-3p
- hsa-miR-122-5p
- hsa-miR-935
- hsa-miR-99a-5p
- hsa-miR-21-5p
- hsa-miR-186-5p
- hsa-miR-186-3p
- hsa-miR-615-3p
- hsa-miR-103a-3p
- hsa-miR-34a-5p
- hsa-miR-221-3p
- hsa-let-7c-5p
- hsa-miR-128-3p

microRNA set: GO0006090 pyruvate metabolic process
